Organism: Homo sapiens
Source: Enrichr library Rare Diseases AutoRIF Gene Lists
Set type: genes associated with a disease
Resource: https://amp.pharm.mssm.edu/geneshot/

Genes (62):
- MLANA (melan-A)
- CDKN1B (cyclin dependent kinase inhibitor 1B)
- POMC (proopiomelanocortin)
- NODAL (nodal growth differentiation factor)
- TERT (telomerase reverse transcriptase)
- CDKN2A (cyclin dependent kinase inhibitor 2A)
- MKI67 (marker of proliferation Ki-67)
- VIM (vimentin)
- GAN (gigaxonin)
- ACE (angiotensin I converting enzyme)
- NRAS (NRAS proto-oncogene, GTPase)
- C2 (complement C2)
- VIP (vasoactive intestinal peptide)
- INA (internexin neuronal intermediate filament protein alpha)
- ADM (adrenomedullin)
- CAST (calpastatin)
- SOX10 (SRY-box transcription factor 10)
- ANG (angiogenin)
- PMEL (premelanosome protein)
- MSC (musculin)
- RAG2 (recombination activating 2)
- KRAS (KRas proto-oncogene, GTPase)
- CDON (cell adhesion associated, oncogene regulated)
- MITF (melanocyte inducing transcription factor)
- GLI1 (GLI family zinc finger 1)
- REN (renin)
- NUCLEOLIN (nucleolin multifunctional protein)
- GNA11 (G protein subunit alpha 11)
- C3 (complement C3)
- KDR (kinase insert domain receptor)
- PAX3 (paired box 3)
- POLK (DNA polymerase kappa)
- MC1R (melanocortin 1 receptor)
- MAL (mal, T cell differentiation protein (MAL blood group))
- DAO (D-amino acid oxidase)
- TES (testin LIM domain protein)
- HP (haptoglobin)
- LAT (linker for activation of T cells)
- RET (ret proto-oncogene)
- SHH (sonic hedgehog signaling molecule)
- GLI2 (GLI family zinc finger 2)
- KIT (KIT proto-oncogene, receptor tyrosine kinase)
- PTHLH (parathyroid hormone like hormone)
- CYP19A1 (cytochrome P450 family 19 subfamily A member 1)
- PGP (phosphoglycolate phosphatase)
- CHM (CHM Rab escort protein)
- BRAF (B-Raf proto-oncogene, serine/threonine kinase)
- PIK3CA (phosphatidylinositol-4,5-bisphosphate 3-kinase catalytic subunit alpha)
- HRAS (HRas proto-oncogene, GTPase)
- CDKN1C (cyclin dependent kinase inhibitor 1C)
- CHIA (chitinase acidic)
- FGF23 (fibroblast growth factor 23)
- CIT (citron rho-interacting serine/threonine kinase)
- GNAQ (G protein subunit alpha q)
- CD34 (CD34 molecule)
- BAX (BCL2 associated X, apoptosis regulator)
- SMS (spermine synthase)
- ITCH (itchy E3 ubiquitin protein ligase)
- TP53 (tumor protein p53)
- AMN (amnion associated transmembrane protein)
- TNN (tenascin N)
- RAN (RAN, member RAS oncogene family)

Gene list: Giant congenital nevus
